Kinase: PASK (PAS domain containing serine/threonine kinase)
Species: Homo sapiens
Database: KEA3, prePPI library
Content: binding partners predicted by PrePPI

Interacting proteins (156):
ABL1, AGO1, AGO2, AKT1, AP1G1, ARAF, ATM, AURKA, B2M, B9D2, BAG6, BRCA1, BRSK2, BUB1B, CCNA2, CCNB1, CCND1, CCND3, CCNE1, CCNF, CDC7, CDK1, CDK2, CDK4, CDK5,
CDK5R1, CDK6, CEP44, CEP78, CHEK1, CHEK2, CREB1, CSK, CSNK2A1, CSNK2A2, CSNK2A3, DCLRE1C, DNASE2B, EEF1A1, EGFR, EIF4ENIF1, ELP1, EMILIN3, EP300, FAM120A, FBL, FGA, FXN, GRK2, GSK3A,
GSK3B, GTF3C2, GYS1, HGS, HJURP, HSP90AA1, HSP90AB1, HSPB1, IKBKB, IL2RA, IQGAP3, ITK, JAK2, JAK3, KALRN, KCNH2, KLK5, KRT8, LAS1L, LCK, LIMK1, LMNA, LMNB1, MAP2K5, MAP3K20,
MAP4K1, MAP7, MAPK3, MAPK6, MAPKAPK5, MAPT, MET, MKI67, NCF1, NEK4, NEK8, NEK9, NFATC4, NLK, NOL9, NOM1, OBSL1, PAK1, PAK2, PAK4, PASK, PBK, PDX1, PFKFB1, PHKB,
PHKG2, PIAS1, PIM1, PIM2, PKIA, PLK1, PRAG1, PRG2, PRKAA1, PRKACB, PRKCA, PRKCB, PRKCQ, PRKN, PRPF6, PRR14L, PSMB1, RAB11FIP1, RAB4A, RAD50, RECQL4, RFPL2, RPGRIP1L, RPS6, RPS6KA1,
SENP5, SFRP4, SRC, STK11, STK16, STK25, STK26, STK35, STK36, TAF6L, THAP12, TOM1L1, TRAF2, TRIB3, TRIM28, TRMT2A, ULK3, VTN, WDR5, WNK2, WNT4, XPO1, YWHAE, YWHAQ, YWHAZ,
ZBTB21, ZBTB24, ZNF574, ZNF628, ZNF638, ZNF768
